ARTEMOTIL
Homo sapiens, DGIdb

Targets (4):
- CYP3A4 (cytochrome P450 family 3 subfamily A member 4): PharmGKB
- CYP3A5 (cytochrome P450 family 3 subfamily A member 5): PharmGKB
- CYP2B6 (cytochrome P450 family 2 subfamily B member 6): PharmGKB
- CYP2A6 (cytochrome P450 family 2 subfamily A member 6): PharmGKB
